Compound: AR-42
Species: Homo sapiens
Database: Probes & Drugs

Targets (11):
- HDAC1 (histone deacetylase 1): biochemical pActivity 7.7
- HDAC10 (histone deacetylase 10): cellular pActivity 7.8
- HDAC11 (histone deacetylase 11): cellular pActivity 7.8
- HDAC2 (histone deacetylase 2): cellular pActivity 7.8
- HDAC3 (histone deacetylase 3): cellular pActivity 7.8
- HDAC4 (histone deacetylase 4): cellular pActivity 7.8
- HDAC5 (histone deacetylase 5): cellular pActivity 7.8
- HDAC6 (histone deacetylase 6): biochemical pActivity 7.8
- HDAC7 (histone deacetylase 7): biochemical pActivity 6.37
- HDAC8 (histone deacetylase 8): biochemical pActivity 6.77
- HDAC9 (histone deacetylase 9): cellular pActivity 7.8
